# regulation of cell killing

Organism: Homo sapiens
Source: Harmonizome dataset GO Biological Process Annotations 2023
Set type: biological process
Association: gene-biological process associations from curated gene annotations
Measurement: association by literature curation

Any process that modulates the frequency, rate or extent of cell killing, the process in which a cell brings about the death of another cell, either in the same or a different organism. (Gene Ontology, GO_0031341)

Genes (9):
CD55, IL11, CFH, TGFB2, CD59, ICAM1, CR1L, MAPK8, IL10

Link: http://amigo.geneontology.org/amigo/term/GO_0031341
